Organism: Homo sapiens
Source: Enrichr library Rummagene signatures
Set type: gene sets mined from supplementary tables of open-access papers
Resource: https://rummagene.com/

Labelled down (18):
- ADCY1 (adenylate cyclase 1)
- CACNA1B (calcium voltage-gated channel subunit alpha1 B)
- CACNA1D (calcium voltage-gated channel subunit alpha1 D)
- GABRA1 (gamma-aminobutyric acid type A receptor subunit alpha1)
- GABRA2 (gamma-aminobutyric acid type A receptor subunit alpha2)
- GABRA4 (gamma-aminobutyric acid type A receptor subunit alpha4)
- GABRB1 (gamma-aminobutyric acid type A receptor subunit beta1)
- GABRB2 (gamma-aminobutyric acid type A receptor subunit beta2)
- GABRB3 (gamma-aminobutyric acid type A receptor subunit beta3)
- GABRD (gamma-aminobutyric acid type A receptor subunit delta)
- GABRE (gamma-aminobutyric acid type A receptor subunit epsilon)
- GABRG1 (gamma-aminobutyric acid type A receptor subunit gamma1)
- GABRG2 (gamma-aminobutyric acid type A receptor subunit gamma2)
- GAD2 (glutamate decarboxylase 2)
- KCNJ6 (potassium inwardly rectifying channel subfamily J member 6)
- PRKCB (protein kinase C beta)
- SLC12A5 (solute carrier family 12 member 5)
- SLC6A1 (solute carrier family 6 member 1)

Set: PMC7772531-mmc1.xlsx-DOWN ACBRI371 CPT-GABAergic Synapse
Study: PMC7772531
